Organism: Rattus norvegicus
Source: MSigDB C2, Enrichment Map gene sets
Note: members projected from human orthologs

Genes (9):
- Pias1 (protein inhibitor of activated STAT, 1)
- Ranbp2 (RAN binding protein 2)
- Ran (RAN, member RAS oncogene family)
- Xpo1 (exportin 1)
- Ube2i (ubiquitin-conjugating enzyme E2I)
- Hdac4 (histone deacetylase 4)
- Mdm2 (MDM2 proto-oncogene)
- Hdac1 (histone deacetylase 1)
- Pias2 (protein inhibitor of activated STAT, 2)

Pathway: PID_RANBP2_PATHWAY
